mesenchyme
Mus musculus, Alliance of Genome Resources curated wild-type expression

Identifier: EMAPA:16097
Parent terms: is a tissue
Child terms with annotated genes: extraembryonic mesenchyme (174); embryo mesenchyme (4473)
Aspect: anatomical structure
Further genes annotated only to more specific terms: 4496

Genes expressed here (7):
- Amelx (amelogenin, X-linked): (TS17, immunohistochemistry) PMID:19097165
- Col6a1 (collagen, type VI, alpha 1): (TS17, RNA in situ) PMID:8853993
- Foxc1 (forkhead box C1): (TS13, RNA in situ) PMID:10474162
- Foxd3 (forkhead box D3): (TS21, RNA in situ) PMID:41155247
- Jtb (jumping translocation breakpoint): (TS21, RNA in situ) PMID:41155247
- Nkx2-5 (NK2 homeobox 5): (TS21, RNA in situ) PMID:41155247
- Sox10 (SRY (sex determining region Y)-box 10): (TS21, RNA in situ) PMID:41155247
